Disease: Calcification of Aortic Valve
Species: Homo sapiens
Database: Rat Genome Database disease ontology annotations
Identifier: DOID:9004397
Synonyms: aortic valve calcification; calcific aortic stenosis; calcific aortic valve disease; calcification of aortic valve
Parent terms: is a aortic valve stenosis; is a calcinosis
Child terms with annotated genes: aortic valve disease 1 (6)
Evidence codes: EXP inferred from experiment; IEP expression pattern; ISO sequence orthology

Genes annotated directly (11):
- PTGS2 (prostaglandin-endoperoxide synthase 2): ISO PMID:25722432 | disease progression, ISO PMID:25722432
- AKT1 (AKT serine/threonine kinase 1): EXP from CTD PMID:23308213
- TP53 (tumor protein p53): EXP from CTD PMID:29358327; ISO from CTD PMID:29358327
- HSPD1 (heat shock protein family D (Hsp60) member 1): severity, IEP PMID:15120829
- NOTCH1 (notch receptor 1): EXP from CTD PMID:16025100
- SLC20A1 (solute carrier family 20 member 1): EXP from CTD PMID:23308213
- CD40LG (CD40 ligand): treatment, ISO PMID:24374105
- PTPN1 (protein tyrosine phosphatase non-receptor type 1): IEP PMID:35958694
- DLL4 (delta like canonical Notch ligand 4): ameliorates, ISO PMID:22699504
- PTH (parathyroid hormone): disease progression, ISO PMID:22634235
- MEIS2 (Meis homeobox 2): IEP PMID:30594396

Further genes annotated to more specific terms (5):
IL6 TBX20 ENPP1 LOC126860794 SMAD6
